Organism: Homo sapiens
Source: ChEA3, ENCODE ChIP-seq library
Content: genes bound by the factor in one ENCODE ChIP-seq experiment

Putative targets (1841):
AADAT, AAGAB, AARSD1, AASDH, AASDHPPT, AASS, AATF, ABCA12, ABCB10, ABCB7, ABCC5, ABCD2, ABCD3, ABCF2, ABCF3, ABHD10, ABHD13, ABHD5, ABI2, ABLIM2, ACAD10, ACAD11, ACAD8, ACAD9, ACBD3,
ACBD5, ACER3, ACOT11, ACP1, ACP2, ACSL3, ACTL10, ACTR10, ACTR1A, ACTR3, ACVR1B, ACVR2A, ACY1, ADAMTS5, ADAMTSL1, ADIPOR1, ADK, ADM, ADO, ADPGK, AFF2, AFG2B, AFMID, AGBL3, AGL,
AGPAT5, AGPS, AHSA1, AKAP10, AKIRIN2, AKT1S1, ALAD, ALDH18A1, ALDH3A2, ALDH4A1, ALG10, ALG10B, ALG2, ALKBH1, ALKBH5, ALKBH8, AMDHD1, AMOTL1, ANAPC16, ANGPT2, ANKIB1, ANKRD30BL, ANKRD34C, ANKRD39, ANKRD40,
ANKRD50, ANLN, ANO6, ANO8, ANP32E, AP2B1, AP3M1, AP3S1, AP3S2, AP4E1, APBA2, APBB1, APBB2, APEX1, API5, APIP, APOOL, APPL1, APTX, AQP10, AQP2, ARAP3, ARB2A, ARF4, ARFGAP2,
ARHGAP11A, ARHGAP31, ARHGDIB, ARHGEF11, ARID3B, ARIH2, ARL13B, ARL15, ARL5A, ARL6IP1, ARL6IP5, ARMC2, ARMC6, ARMC8, ARMC9, ARMCX3, ARNT, ARRB1, ARRDC3, ARRDC4, ART4, ARV1, ASB3, ASCC2, ASIC2,
ASNSD1, ASPDH, ASPM, ASXL2, ATAD2B, ATCAY, ATF6, ATG12, ATG2A, ATG4C, ATIC, ATL2, ATP2B2, ATP2C1, ATP5F1B, ATP5F1D, ATP5IF1, ATP5MC1, ATP6V0E1, ATP6V1C1, ATP6V1E1, ATPSCKMT, ATR, ATRX, AURKA,
AVIL, AXIN2, B2M, B3GALT2, B3GNT4, BANP, BAX, BAZ1A, BBS4, BBS7, BBS9, BCKDHA, BCL2L13, BCL7A, BCL9, BCRP3, BDNF-AS, BEND3, BEST1, BICRA, BIRC2, BIRC3, BIRC6, BLCAP, BLOC1S5,
BLOC1S5-TXNDC5, BLOC1S6, BLZF1, BOD1, BORCS8, BORCS8-MEF2B, BPNT1, BRAP, BRCA1, BRIP1, BRMS1L, BTBD1, BTBD3, BTG1, BTRC, BUB3, C1GALT1, C2CD5, C7, CAB39L, CABLES1, CACYBP, CADM1, CALM1, CALM2,
CALU, CAMK4, CAMKMT, CAPN5, CAPNS1, CAPRIN2, CAPS2, CAPZA1, CASC2, CASZ1, CBLL1, CBR1, CCDC110, CCDC122, CCDC127, CCDC141, CCDC150, CCDC152, CCDC180, CCDC38, CCDC40, CCDC51, CCDC62, CCDC97, CCNC,
CCNDBP1, CCNG1, CCNG2, CCNL1, CCSER1, CCT5, CCT6A, CCT8, CD2BP2, CD8A, CDC27, CDC42EP3, CDCA2, CDCA5, CDCA7, CDKL2, CDKN2AIP, CDKN2B, CDNF, CDO1, CDS2, CEBPZ, CENPE, CENPL, CENPW,
CEP135, CEP250, CEP290, CEP55, CFAP263, CFAP53, CFL2, CGA, CHAC2, CHD1L, CHGB, CHL1, CHM, CHMP3, CHMP6, CHN1, CHST11, CIDECP1, CILK1, CISD2, CKLF, CKLF-CMTM1, CLASRP, CLCN3, CLDN12,
CLIP3, CLPB, CLPX, CLSTN3, CLTA, CLTC, CLUHP3, CLVS2, CMKLR2, CMPK2, CMTR1, CNBP, CNOT7, CNST, CNTLN, CNTN4, CNTN6, CNTNAP5, COA5, COL14A1, COLEC11, COMMD1, COPB2, COPE, COPS5,
COPS7B, COPZ1, COQ5, COQ7, COX11, COX16, COX18, COX7C, CPA1, CPA3, CPEB2, CPOX, CPSF6, CPSF7, CPT2, CPXM1, CRADD, CREB1, CREB3L3, CREBL2, CREG1, CREG2, CREM, CRKL, CRLS1,
CROT, CRTAC1, CRYBB1, CRYGC, CRYZL1, CS, CSE1L, CSGALNACT1, CSKMT, CSNK1A1, CSPG5, CSTF1, CTCF, CTDSP2, CTDSPL2, CTNNB1, CTSH, CTSO, CTU1, CUTC, CXXC4, CYB5B, CYB5D1, CYP27B1, CYP2U1,
CYP3A5, CYP4V2, CYP51A1, CYRIB, DAB1, DARS1, DARS2, DAZAP1, DBF4, DBF4B, DBH, DBI, DBR1, DBT, DCAF10, DCAF16, DCAF5, DCAF7, DCBLD2, DCLRE1A, DCTN6, DCUN1D5, DDHD1, DDOST, DDX17,
DDX18, DDX20, DDX41, DDX47, DDX49, DDX52, DDX59, DEFB132, DENND4A, DENND6A, DENR, DERA, DGCR5, DHCR24, DHFR2, DHRS7B, DHX30, DHX34, DHX57, DICER1, DICER1-AS1, DIRC3, DIS3, DIS3L2, DKK1,
DLEU1, DLGAP1-AS1, DMD, DNAH14, DNAJB14, DNAJB9, DNAJC1, DNAJC18, DNAJC25, DNAJC25-GNG10, DNM1L, DNM3, DOP1B, DPM3, DPP9, DPY19L1, DR1, DRG1, DSN1, DSTNP2, DTL, DTNA, DTWD1, DTWD2, DUS4L,
DUSP12, DUSP19, DYNC2H1, DYNLRB1, E2F6, EAF2, EARS2, EBF2, EBLN3P, EBNA1BP2, EBP, ECD, ECH1, ECHDC1, ECI1, ECPAS, EDN1, EFCAB10, EFCAB6, EFCAB7, EFCAB9, EID2, EIF2B5, EIF2S2, EIF2S3,
EIF3D, EIF4E2, EIF5A, ELAC1, ELAC2, ELFN1, ELMOD2, ELOF1, ELOVL5, ELP2, ELP3, EMC9, EMG1, EML6, EMP1, ENOPH1, EPB41L5, EPB42, EPC1, EPHA3, EPHB3, EPOR, EPS8, ERAP2, ERCC6,
ERLEC1, ERVFRD-1, ESF1, ESRRB, ESYT1, ETFA, ETFDH, ETNK1, EXO1, EXOG, EXOSC1, EXOSC10, EXOSC2, EXOSC5, EXOSC8, EXTL1, EYA1, EZH1, F10, FADD, FAM110A, FAM114A2, FAM117A, FAM120AOS, FAM124B,
FAM135A, FAM149B1, FAM151B, FAM171B, FAM32A, FAM3C, FAM43A, FAM47E-STBD1, FAM53A, FAM89B, FANCD2, FANCG, FANCM, FASTK, FBN1, FBXL17, FBXO36, FBXW2, FDPS, FDX1, FGD4, FGF2, FHL2, FIZ1, FKBP14,
FKBP3, FLCN, FLRT3, FLVCR1, FLVCR1-DT, FMNL2, FNDC3A, FOXN3, FOXP1, FPGT, FPGT-TNNI3K, FRA10AC1, FRZB, FSD1L, FTCDNL1, FUBP1, FUNDC2, FUT9, FUZ, FZD1, FZR1, G3BP2, GABARAP, GABPB1, GABPB1-IT1,
GABRG2, GADD45G, GALNT13, GALNT7, GARS1, GATA2, GBA1, GCDH, GCFC2, GDF11, GEMIN8, GEN1, GGH, GGT1, GGT7, GHITM, GIN1, GK5, GLDC, GLDN, GLIPR1L1, GLMN, GLO1, GLOD4, GMCL1,
GMFB, GMPPA, GMPS, GNB1L, GNG10, GNG11, GNPDA2, GORASP1, GOSR1, GPALPP1, GPATCH1, GPN2, GPN3, GPR108, GPR39, GPR85, GPRC5A, GPRIN3, GRAMD1B, GRB14, GRN, GRWD1, GSPT2, GSS, GSTA4,
GSTK1, GTF2H5, GTF2I, GTF3C3, GTPBP3, GUCY2EP, GUF1, GXYLT1, H2AC12, H2AZ1, H2AZ2, H2BC12, H2BC5, H2BC7, H2BC9, H4C1, H4C13, H4C3, H4C5, H4C8, HADHA, HADHB, HAND2, HAND2-AS1, HAUS6,
HAUS8, HBS1L, HDAC8, HDHD2, HDX, HEATR1, HEATR6, HECTD1, HERC1, HERC2P2, HES1, HGSNAT, HHAT, HIBCH, HIC1, HIGD2B, HILPDA, HLF, HM13, HMCN1, HMG20B, HMGB2, HMGN4, HMGXB4, HMOX2,
HNRNPA1L2, HNRNPD, HNRNPDL, HOGA1, HPD, HPS3, HPS4, HPS6, HSD17B11, HSD3B1, HSDL2, HSP90AA1, HSPA13, HSPA14, HSPA4, HSPA8, HSPA9, HSPB1, HSPE1, HSPE1-MOB4, HSPH1, HTR2B, HUS1, HYCC1, HYCC2,
HYDIN, IARS1, ICA1, ICA1L, ICAM4, ICAM5, ID2, IDI2, IFI6, IFNAR1, IFT27, IFT38, IFT46, IFT70B, IFT80, IGF2BP3, IKZF2, IL12RB2, IL6ST, ILF2, ILF3, INHA, INKA1, INKA2, INO80C,
INSIG2, INSM2, INSRR, INTS1, INTS6, INTS7, IPO11, IQCB1, IQCH, IRAG1-AS1, IRAK1BP1, IRF9, IRGQ, ISL1, ITGA3, ITGAV, ITGB3BP, IVNS1ABP, JAK2, JAKMIP2, JMJD6, JOSD2, JPX, JUN, KAT2B,
KATNA1, KATNAL1, KAZALD1, KBTBD3, KCNG4, KCNH1, KCNJ10, KCNJ12, KCNK4, KCTD3, KCTD8, KCTD9, KDELR2, KDM1A, KDM3A, KDM4C, KIAA0087, KIAA0586, KIAA0825, KIAA1143, KIAA1191, KIAA1586, KIF15, KIF16B, KIF17,
KIF26B, KIF2A, KIF3A, KIF5B, KIF9, KLC2, KLHDC3, KLHL18, KLHL28, KRIT1, KRT10-AS1, KYAT1, LACC1, LAPTM4A, LAPTM4B, LARP4, LATS1, LAYN, LCA5, LCMT2, LEO1, LETM2, LGSN, LIG3, LIG4,
LIMK2, LIN28B, LIN7C, LINC00189, LINC00265, LINC00314, LINC00467, LINC00482, LINC01530, LIPT2, LITAF, LIX1, LMBR1L, LMNTD1, LMO1, LNPK, LPAR3, LPCAT3, LRGUK, LRIF1, LRIG1, LRIG2, LRP6, LRRC14, LRRC2,
LRRC46, LRRC4C, LRRC58, LRRC61, LRRC8A, LRRIQ3, LRRK2, LRRN3, LUC7L3, LUM, LYL1, LYPLAL1, M6PR, MACROD2, MAGED1, MAGEE2, MAGI1, MAK16, MAML3, MAN1A1, MAOA, MAP10, MAP1A, MAP1B, MAP2,
MAP2K6, MAP3K6, MAP4K3, MAP7, MAPDA, MAPKBP1, MARCHF6, MARCHF7, MARVELD1, MAS1, MAT2A, MATCAP1, MATCAP2, MBD2, MBD3, MBOAT4, MBTPS2, MC4R, MCM10, MCM8, MCOLN1, MCTS1, MCUR1, MDC1, MDM4,
MEA1, MED10, MED15, MED18, MED26, MEIS1, METAP2, METTL13, METTL14, METTL23, METTL25B, MFAP3, MFGE8, MFSD11, MGP, MINK1, MIR1207, MIR124-1, MIR129-2, MIR132, MIR1915, MIR2277, MIR2355, MIR3126, MIR3153,
MIR320B2, MIR324, MIR4289, MIR4308, MIR4515, MIR4519, MIR4522, MIR4681, MIR4694, MIR4705, MIR4733, MIR4736, MIR4741, MIR548AD, MIR548W, MIR636, MIR648, MIR9-1, MIR99AHG, MKKS, MKRN1, MKRN2, MMAA, MMADHC, MND1,
MOB3B, MOB4, MORC3, MORN2, MPP4, MRGPRE, MRM3, MROH2B, MRPL1, MRPL10, MRPL33, MRPL34, MRPL40, MRPL44, MRPL47, MRPL52, MRPL55, MRPL9, MRPS11, MRPS14, MRPS33, MRTFA, MSMO1, MSTO2P, MT1M,
MTCH1, MTERF4, MTF2, MTFP1, MTMR2, MTMR9, MTOR, MTRF1L, MUL1, MYB, MYH7B, MYNN, MYO9B, MYORG, MYT1L, MZT2B, N4BP2L2, NAA35, NAA38, NAA50, NAALAD2, NADK2, NAF1, NAMPT, NANP,
NAP1L5, NAPEPLD, NARF, NASP, NAT10, NBEAL1, NBR1, NBR2, NCAM1, NCAPD2, NCAPG, NCBP1, NCKIPSD, NCOA3, NDUFA12, NDUFAF4, NDUFB11, NDUFB2, NDUFB3, NDUFB4, NDUFB5, NDUFC2, NDUFC2-KCTD14, NDUFS7, NECAP1,
NEFL, NEK10, NEK2, NEMF, NEMP2, NF1, NFATC2IP, NFE2L2, NFE2L3, NFKBIB, NFX1, NHLH2, NHLRC2, NICN1, NIF3L1, NIPA2, NIPAL2, NIPSNAP3B, NKIRAS1, NME7, NMRAL1, NOB1, NOP53, NOP58, NPHP1,
NPM1, NPPB, NR2F1-AS1, NRAS, NRG2, NRN1, NSMCE1, NSUN3, NSUN6, NT5C3A, NTM, NTMT1, NTNG2, NUBP1, NUBPL, NUDT21, NUDT3, NUDT9, NUF2, NUFIP1, NUP133, NUP153, NUP205, NUP50, NUP58,
NVL, NXPH1, NXT2, NYAP2, OBI1, ODAD4, OGDH, OGFOD1, OLMALINC, OPA1, OSBPL6, OSBPL7, OSBPL8, OSGEP, OTUD6B, P4HA1, PABIR1, PABIR3, PABPC4, PAFAH2, PAIP2, PAIP2B, PALS1, PARP1, PARP11,
PARP4, PATE2, PAXBP1, PCBP2, PCDH7, PCDH9, PCDHAC1, PCDHGA7, PCDHGC4, PCM1, PCNA, PCSK4, PCYOX1, PCYOX1L, PDCD5, PDCD6, PDCD7, PDCL3, PDE4D, PDGFRA, PDHA1, PDSS2, PEX1, PEX7, PFDN1,
PGAM1, PGAP2, PGBD4, PHB2, PHC3, PHF6, PHIP, PHOX2B, PHTF2, PIAS2, PIBF1, PIF1, PIGC, PIGG, PIGM, PIGS, PIGT, PIH1D1, PIK3IP1, PIK3R4, PIP5K1C, PIPOX, PISD, PITHD1, PITPNB,
PJA2, PKN2, PKNOX2, PLA2G6, PLCD4, PLEKHA6, PLEKHA8, PLEKHA8P1, PLIN2, PLIN5, PLPP3, PLS1, PMS2P3, PNP, POLA1, POLD1, POLDIP2, POLE3, POLR2J4, POLR3A, POLR3C, POMP, PPA1, PPAN, PPAN-P2RY11,
PPCDC, PPFIBP1, PPHLN1, PPIL1, PPIL3, PPP1CC, PPP1R12B, PPP1R15A, PPP1R16A, PPP1R17, PPP1R3B, PPP1R3C, PPP1R42, PPP2R1A, PPP2R3C, PPP3CC, PPP4R3A, PPT1, PRAF2, PRCC, PRDM10, PRELP, PREPL, PRG2, PRIM1,
PRKAB1, PRKAR1A, PRKCE, PRKCSH, PRMT3, PRMT5, PRMT7, PROCR, PRODH, PRORP, PRPF38B, PRPSAP2, PRR11, PRR16, PRR19, PRRC1, PSAP, PSAT1, PSMB7, PSMC4, PSMC6, PSMD12, PSMD3, PSMD9, PSPC1,
PSPH, PTENP1, PTGER1, PTGFR, PTPN23, PTPRF, PTTG1, PUS1, PVALEF, PWWP2A, PYCR2, PYGO1, PYROXD1, RAB11A, RAB11FIP1, RAB11FIP2, RAB14, RAB18, RAB23, RAB2B, RAB39A, RAB39B, RAB3C, RABEP1, RABGGTB,
RAD18, RAD23A, RAD23B, RAD51B, RAD52, RALGAPB, RALGPS2, RANBP2, RASGRP4, RAVER1, RBBP4, RBBP8, RBM10, RBM15, RBM17, RBM27, RBM39, RBM45, RBM8A, RBP3, RBPJ, RBPJL, RC3H2, RCL1, RDH11,
RECQL4, RECQL5, REPS1, RERE, RFC1, RFESD, RFPL2, RFWD3, RFX7, RGL3, RGS16, RGS20, RGS5, RHBG, RHOBTB3, RIC3, RIC8B, RIGI, RIIAD1, RIT2, RMND1, RNF103, RNF112, RNF115, RNF138,
RNF141, RNF149, RNF150, RNF152, RNF25, RNF32, RNF6, RNF7, RNFT2, RNPC3, RNU11, RNU4ATAC, RORA, RPAP1, RPAP2, RPF1, RPF2, RPL10A, RPL14, RPL15, RPL18, RPL23, RPL27, RPL3, RPL35,
RPL36A, RPL36A-HNRNPH2, RPL37, RPL37A, RPL38, RPRD1A, RPS11, RPS24, RPS27, RPS27A, RPS6, RPS6KC1, RRAGA, RRP1, RSAD1, RSPH4A, RSRC1, RTCA, RTN3, RTN4, RTTN, RUFY3, RUNDC1, RUNX1T1, RWDD1,
RXRG, SACK1A, SACM1L, SAFB, SAFB2, SAMD13, SANBR, SAP30, SAP30BP, SAYSD1, SC5D, SCAMP1, SCARNA2, SCARNA6, SCFD1, SCFD2, SCG5, SCGB2B3P, SCGN, SCHIP1, SCN9A, SCO1, SCYL3, SDC2, SDCBP,
SDHA, SDHAF2, SEC24C, SEC61B, SEC62, SECISBP2, SELENOK, SELENOT, SEMA3A, SEMA3C, SENP2, SENP5, SEPTIN12, SEPTIN6, SEPTIN7, SERAC1, SETDB1, SETDB2, SF3A2, SGCD, SH2D4B, SH3BGRL2, SH3GL3, SH3GLB1, SHC4,
SHD, SHOX2, SIAH3, SIK1, SIL1, SILC1, SIN3B, SIPA1L3, SIRT2, SIRT6, SIVA1, SIX4, SKA2, SLC10A4, SLC12A3, SLC18A1, SLC20A1, SLC23A2, SLC25A13, SLC25A3, SLC25A30, SLC25A32, SLC25A40, SLC25A46, SLC25A48,
SLC26A9, SLC2A12, SLC30A6, SLC35A2, SLC35B4, SLC35F3, SLC35G2, SLC39A8, SLC40A1, SLC45A4, SLC4A1AP, SLC4A8, SLC5A6, SLC60A2, SLC66A3, SLC6A4, SLC71A1, SLC7A5, SLC7A6OS, SLC8A3, SLC9B2, SLF1, SLIRP, SLIT3, SLX4,
SMAD5, SMARCD2, SMC4, SMC5, SMC6, SMCR8, SMG7-AS1, SMPD1, SMPD2, SMU1, SMUG1, SND1, SNHG11, SNHG8, SNORA24, SNORA4, SNORA50C, SNORA57, SNORA63, SNORD104, SNRNP70, SNRPB, SNRPD1, SNRPD2, SNRPG,
SNTB2, SNUPN, SNW1, SNX1, SNX16, SNX3, SORBS2, SP5, SPAG1, SPAST, SPATA7, SPATS1, SPATS2, SPCS2, SPCS3, SPECC1L, SPHK2, SPINK4, SPR, SPRED1, SPRED2, SPRY1, SPRY4, SPRYD3, SPTBN5,
SPTSSB, SPTY2D1, SRD5A3, SREK1, SRP14, SRP54, SRP72, SRP9, SRRD, SRRM2, SRRT, SRSF1, SRSF6, SSBP1, SSH1, ST6GALNAC5, ST7, ST7L, STAMBPL1, STARD10, STARD5, STAT1, STC1, STIL, STIM2,
STK11IP, STK17A, STK25, STK36, STN1, STOM, STOML2, STRADA, STXBP4, SUGP2, SUGT1, SUGT1P1, SULF2, SUPT5H, SUPT7L, SUSD1, SVEP1, SYCE2, SYF2, SYNE2, SYNJ2BP, SYNJ2BP-COX16, SYNPO2, SYNRG, SYT4,
SYT5, TACR3, TAF1B, TAF4B, TARBP2, TARS1, TARS2, TASOR2, TASP1, TBC1D14, TBC1D17, TBC1D22B, TBC1D5, TBCA, TBCD, TBL1X, TCF7L2, TCP11L2, TDG, TDRKH, TEAD1, TEF, TEFM, TEP1, TEX10,
TFAM, TFAP2B, TFB2M, TFCP2, TFDP2, TFIP11, TFR2, TGFB2, TGS1, THAP5, THAP7, THAP7-AS1, THAP9, THEM4, THG1L, THOC5, THSD7A, THYN1, TIGD1, TIMM17B, TIMM22, TIMM9, TIPARP, TK1, TKT,
TLCD5, TM2D1, TM9SF2, TM9SF3, TMA7, TMCO1, TMEM106B, TMEM109, TMEM11, TMEM126B, TMEM131L, TMEM139, TMEM161A, TMEM167A, TMEM168, TMEM170A, TMEM187, TMEM214, TMEM215, TMEM31, TMEM39A, TMEM41B, TMEM44, TMEM68, TMSB15B,
TMTC3, TMX4, TNC, TNFAIP8, TNFRSF19, TNFRSF21, TNNT2, TNPO1, TNPO2, TNS1, TOB2, TOM1, TOMM34, TOP3A, TOP3B, TOPORS, TOX4, TP53TG1, TPD52, TPH2, TPR, TPRA1, TPST1, TRAF3IP2-AS1, TRAM1,
TRAM1L1, TRIM13, TRIM25, TRIM37, TRIM69, TRIT1, TRMT6, TROAP, TRPM7, TRPS1, TSEN15, TSG101, TSHZ2, TSLIG1, TSLIG3A, TSLIG3B, TSPAN18, TSPEAR, TSPYL4, TSPYL5, TSTD2, TTC13, TTC17, TTC21A, TTC21B,
TTC28-AS1, TTC32, TTC8, TTLL7, TUT1, TVP23A, TWF1, TXLNG, TXNDC12, TXNDC9, TXNRD3, U2AF1, U2AF2, U2SURP, UBE2D3, UBE2V1, UBE2W, UBFD1, UBQLN1, UBQLN2, UBR1, UBTF, UBXN8, UCHL1, UFL1,
UGCG, UIMC1, UNC119B, UNC50, UNC5B, UPF3B, UPP2, UPRT, USF1, USP1, USP12, USP30, USP32, USP53, UTP18, UTP25, UTP3, VAMP4, VAPA, VCPKMT, VEPH1, VMA12, VMO1, VPS13A, VPS33B,
VPS37A, VSNL1, VTCN1, VTI1A, VTN, VWA5A, WASL, WDFY2, WDR20, WDR43, WDR7, WDR75, WDTC1, WRAP53, WSB1, WWP1, XAB2, XKR5, XPA, XPNPEP2, XPO1, XRCC4, XRCC5, XRRA1, XTBD1,
YBX1, YLPM1, YPEL1, ZBED3, ZBED5, ZBED8L, ZBTB10, ZBTB18, ZBTB21, ZBTB25, ZBTB26, ZBTB6, ZC2HC1A, ZC2HC1C, ZC3H13, ZC3H14, ZC3H15, ZC3H18, ZC3H8, ZC3HC1, ZCCHC8, ZCRB1, ZDHHC16, ZDHHC17, ZDHHC5,
ZDHHC6, ZFAND4, ZFP14, ZFP30, ZFP37, ZFP69B, ZFPL1, ZG16B, ZKSCAN8, ZMAT1, ZMAT4, ZMYM6, ZMYND8, ZNF100, ZNF107, ZNF112, ZNF121, ZNF136, ZNF14, ZNF141, ZNF143, ZNF146, ZNF18, ZNF180, ZNF181,
ZNF195, ZNF230, ZNF234, ZNF253, ZNF254, ZNF260, ZNF271P, ZNF273, ZNF292, ZNF296, ZNF322, ZNF326, ZNF329, ZNF331, ZNF354A, ZNF365, ZNF382, ZNF384, ZNF397, ZNF414, ZNF419, ZNF428, ZNF43, ZNF433, ZNF441,
ZNF451, ZNF48, ZNF485, ZNF486, ZNF506, ZNF510, ZNF512, ZNF521, ZNF526, ZNF527, ZNF529, ZNF540, ZNF565, ZNF566, ZNF568, ZNF57, ZNF570, ZNF576, ZNF578, ZNF582, ZNF585B, ZNF610, ZNF615, ZNF626, ZNF629,
ZNF641, ZNF655, ZNF665, ZNF669, ZNF670, ZNF670-ZNF695, ZNF675, ZNF681, ZNF684, ZNF695, ZNF708, ZNF714, ZNF726, ZNF729, ZNF737, ZNF766, ZNF767P, ZNF771, ZNF773, ZNF781, ZNF789, ZNF804A, ZNF823, ZNF826P, ZNF829,
ZNF83, ZNF837, ZNF846, ZNF85, ZNF850, ZNF880, ZNF91, ZNF92, ZNF93, ZNF99, ZNG1A, ZNHIT3, ZSCAN22, ZSCAN23, ZSCAN30, ZWINT

Experiment (factor, cell type, genome): GATA2 SHSY5Y HG19
